# positive regulation of circulating fibrinogen levels

Organism: Mus musculus
Source: Gene Ontology annotations
Aspect: biological process
Evidence codes: IEA electronic annotation; ISO sequence orthology; ISS sequence or structural similarity

Any process that increases the quantity of fibrinogen circulating in the bloodstream.

Genes annotated directly (1):
- B4galt1 (UDP-Gal:betaGlcNAc beta 1,4- galactosyltransferase, polypeptide 1): involved in, ISS; IEA; ISO

Identifier: GO:0061755
Parent terms: is a regulation of circulating fibrinogen levels
